Organism: Homo sapiens
Source: Gene Ontology annotations
Aspect: cellular component
Evidence codes: IEA electronic annotation; ISS sequence or structural similarity

Genes annotated directly (2):
- ATP2B3 (ATPase plasma membrane Ca2+ transporting 3): located in, ISS
- DAB2IP (DAB2 interacting protein): located in, ISS; IEA

GO term: parallel fiber
A parallel fiber results from the bifurcation of a cerebellar granule cell axon in the molecular layer into two diametrically opposed branches, that are oriented parallel to the long axis of the folium.
Identifier: GO:1990032
Parent terms: is a axon
